Organism: Sus scrofa
Source: Gene Ontology annotations
Aspect: biological process
Evidence codes: IEA electronic annotation

Genes annotated directly (1):
- MMP9 (matrix metallopeptidase 9): involved in, IEA

Further genes annotated to more specific terms (2):
OSR1, STAT1

GO term: negative regulation of epithelial cell differentiation involved in kidney development
Any process that stops, prevents or reduces the frequency, rate or extent of epithelial cell differentiation involved in kidney development.
Identifier: GO:2000697
Parent terms: is a negative regulation of epithelial cell differentiation; is a regulation of epithelial cell differentiation involved in kidney development
Regulates: negatively regulates epithelial cell differentiation involved in kidney development
Child terms with annotated genes: negative regulation of nephron tubule epithelial cell differentiation (2)
